# PHOX2A (paired like homeobox 2A)

Organism: Homo sapiens
Source: ChEA3 tissue library, pancreas
Content: genes co-expressed with the factor in samples of this tissue

Co-expressed genes (300):
SFRP5, LRRC7, CUX2, RP11-344E13.1, ADCY8, KCND2, SMIM10L2B, ARHGAP36, FSTL1, OR8S1, MRS2, GABRA2, GABRA4, ZNF804B, LAYN, RP11-468N14.6, GABRB1, PRDM16, COL4A5, AP000438.4, CADM4, FTH1P15, ACSM3, LYPD6, WNT2B,
OR7L1P, GALNT1, ANOS1, SCUBE3, RP13-644M16.1, AJAP1, PBX1, RASSF9, PCDHB2, STOML3, GGTLC1, CTNND2, IGDCC3, ANKRD1, SMIM10L2A, LRRN1, MOXD1, CNTNAP2, MEX3A, NRXN3, CLDN6, NLGN4X, PCDHGB4, PTPRG, RPS20P21,
ADGRL2, RP11-174O3.1, C1orf198, HTR1E, RP11-810H18.1, SBK1, NAP1L1P1, NEFL, VANGL2, CCN2, MYCN, BMF, TCF7L1, RP11-350D17.3, OLFML3, COL4A6, MFAP2, ERP27, PRR5-ARHGAP8, LYPD1, RP11-959F10.6, WWC2, PURG, ARID3A, DNM1P28,
IGSF3, LL0XNC01-221F2.2, FILIP1L, ART5, OR6T1, CCDC8, SLC15A2, NRG3, SSC4D, ZNF532, ADGRL3, ENC1, NLGN2, TTYH1, MMP15, REC8, TMCC1, CADM3, DPYSL4, FOXO6, FRAS1, DEFT1P2, TMEM200B, IL6STP1, SINHCAF,
MRPL50P2, TBX10, REM2, SNRPCP8, RP13-444K19.1, GNG5, JPH3, SSBP3, CTD-3074O7.11, NYNRIN, COL18A1, CER1, NELL1, CCDC60, ADAMTS16, TRAV34, COL11A1, RP11-373D7.1, GSTM4, CH507-152C13.3, PHOX2B, NUDT19P3, BRSK1, IGF2, EPHA6,
LYPD6B, HEPH, PBX2, FAM89A, LRRN2, SLC19A3, GAL3ST3, KDM6A, KDM5B, SOX11, PLD1, EFEMP2, ST6GALNAC3, EYA4, GPC6, ITM2C, CDH3, ADAMTS7, AC104131.1, OR4D5, PRPH, SLC18A3, RP11-124G5.2, SRD5A2, PLAGL2,
PLCD1, TEX26, CTD-2521M24.10, WASF3, OR10G7, C19orf84, PIRT, TYRO3, ZMYM3, TMEM240, C2CD4C, ZNF423, FAM131B, FGFR3, TUBB4A, GYG2, LINGO1, GPC4, RBFOX2, SPMIP5, LPCAT1, NHLH1, VGLL4, ARID3B, AASS,
CTPS2, RHOU, GSTM3, MARCKSL1, PCDHA10, BCAM, PRMT2IP, DPYSL5, PDIA5, CD276, GUCY1A2, FAM171A2, EI24P1, PRKX, PCDHA14, COL4A2, FABP7, AC004381.8, SALL1, BICC1, EMID1, SERPING1, WDR86, CRACD, TBC1D16,
IFT140, HYAL2, SLC30A10, RP11-234B24.5, MOB3B, KDM6B, MESTP1, TNFRSF19, MYH10, FKBP1AP3, NLRP2, HIC2, CBLN1, HSPG2, PTPRD, IL17RD, HNRNPUP1, MYCL, PHC1, SLC49A4, ZSCAN2, DAPK1, LAMA1, SLC2A14, TUBB2B,
ZDHHC20P4, SLC22A31, SLC22A10, GLB1, SEMA6A, RTN4RL1, SNRPCP20, SCT, TGIF2, HS3ST5, SMO, SLC22A24, HMGB3P6, EIF3FP1, B3GALT1, FGFRL1, CCDC120, RPS27P27, NRBF2P4, MSI1, SHROOM2, MARCKS, RTF1, HMGB3P1, RAB11FIP4,
OR7E136P, CTD-2005D20.1, RNFT1P3, RTN4RL2, ONECUT1, TMEM178A, TSPAN6, CTXN1, PTPRS, FBXL7, HNF1B, NXPH2, GALNT16, SELENON, SULT1C4, IL1RAP, RPS15AP24, TEAD2, HCN4, NATD1, POU3F4, GATA6, GOLGA2P10, HOXB1, CALB1,
CDH12P1, CDH12P3, RP11-974F13, MAF, PLEKHM3, SDK2, JPH4, AC068538.2, DNALI1, KCTD16, IGFBP2, TMPRSS13, OCA2, ZNF738, COX5AP2, ST3GAL5, MAN2B1, PCDH19, GNG3, SPSB4, LARGE1, PARD6G, RP11-796G6.1, RP11-16E18.1, FOXA1
